TG(20:0/22:6(4Z,7Z,10Z,13Z,16Z,19Z)/18:3(9Z,12Z,15Z))
Homo sapiens, Harmonizome dataset HMDB Metabolites of Enzymes

Link: http://www.hmdb.ca/metabolites/HMDB46224
Set type: metabolite
Association: protein-metabolite associations by manual literature curation
Measurement: association by literature curation

Genes (34):
- APOA1 (apolipoprotein A1)
- PNPLA4 (patatin like domain 4, phospholipase and triacylglycerol lipase)
- APOE (apolipoprotein E)
- MOGAT2 (monoacylglycerol O-acyltransferase 2)
- MOGAT1 (monoacylglycerol O-acyltransferase 1)
- APOA4 (apolipoprotein A4)
- DGAT2 (diacylglycerol O-acyltransferase 2)
- PNLIP (pancreatic lipase)
- SLC27A1 (solute carrier family 27 member 1)
- CETP (cholesteryl ester transfer protein)
- LPL (lipoprotein lipase)
- LIPE (lipase E, hormone sensitive type)
- APOC3 (apolipoprotein C3)
- MOGAT3 (monoacylglycerol O-acyltransferase 3)
- PLB1 (phospholipase B1)
- LIPA (lipase A, lysosomal acid type)
- MTTP (microsomal triglyceride transfer protein)
- CPT1B (carnitine palmitoyltransferase 1B)
- DGAT1 (diacylglycerol O-acyltransferase 1)
- CES1 (carboxylesterase 1)
- MGLL (monoglyceride lipase)
- PNLIPRP1 (pancreatic lipase related protein 1)
- PNPLA3 (patatin like domain 3, 1-acylglycerol-3-phosphate O-acyltransferase)
- CPT1A (carnitine palmitoyltransferase 1A)
- APOB (apolipoprotein B)
- LIPC (lipase C, hepatic type)
- PNLIPRP2 (pancreatic lipase related protein 2 (gene/pseudogene))
- APOA5 (apolipoprotein A5)
- LIPG (lipase G, endothelial type)
- CD36 (CD36 molecule (CD36 blood group))
- LIPF (lipase F, gastric type)
- CPT2 (carnitine palmitoyltransferase 2)
- P4HB (prolyl 4-hydroxylase subunit beta)
- CEL (carboxyl ester lipase)
